Organism: Homo sapiens
Source: DSigDB
Evidence: kinase inhibitor profiling, Roche panel

Targets (1):
- MAP4K4 (mitogen-activated protein kinase kinase kinase kinase 4): Ki 3.16228 nM

Compound: Kinome_272
